BIOCARTA_FCER1_PATHWAY
Homo sapiens, MSigDB 2026.2.Hs, BioCarta pathways

Fc Epsilon Receptor I Signaling in Mast Cells. The Fc Epsilon Receptor 1 signaling pathway in mast cells uses multiple core signal path to achieve its necessary ends. Through the BTK protein and PKC Mast cells are able to degranulate, through the PKC and MAPK paths the cells are able to alter cytokine expression and arachidonic acid release.

Members (39):
MS4A2, CALM3, PLA2G4A, ELK1, RAF1, MAP2K4, MAP3K1, JUN, FOS, SYK, PLCG1, PPP3CB, PIK3CA, NFATC4, MAP2K1, GRB2, FCER1A, PPP3CC, LYN, MAP2K7, SOS1, CALM2, CALM1, MAPK8, MAPK1,
MAPK3, VAV1, BTK, PIK3R1, PPP3CA, SHC1, PIK3CG, NFATC2, FCER1G, PRKCB, PAK2, HRAS, NFATC1, NFATC3
